Regulator: KCNIP3 (potassium voltage-gated channel interacting protein 3)
Species: Homo sapiens
Database: RegNetwork

Targets (9):
CASP3, CD177, CREB1, CREM, GCM1, PSEN1, PSEN2, SLC8A3, TG
